# UDP-N-acetylglucosamine transferase complex

Organism: Caenorhabditis elegans
Source: Gene Ontology annotations
Aspect: cellular component
Evidence codes: IBA biological aspect of ancestor

A multienzyme, heterooligomeric complex involved in dolichyl-linked oligosaccharide synthesis. In yeast the complex is composed of Alg7p, which catalyzes the first step (GlcNAc1-PP-Dol from dolichol-phosphate and UDP-GlcNAc), and Alg13p plus Alg14p, the catalytic and anchoring subunits respectively, which together catalyze the second step (GlcNAc2-PP-dolichol from GlcNAc1-PP-Dol and UDP-GlcNAc) of dolichyl-linked oligosaccharide synthesis.

Genes annotated directly (1):
- algn-14 (UDP-N-acetylglucosamine transferase subunit ALG14): part of, IBA

Identifier: GO:0043541
Parent terms: is a transferase complex, transferring phosphorus-containing groups; is a membrane protein complex; is a endoplasmic reticulum protein-containing complex; part of endoplasmic reticulum membrane
